GO term: mitotic G2 cell size control checkpoint signaling
Species: Candida albicans SC5314
Database: Gene Ontology annotations
Description: A signal transduction process that contributes to a cell size control checkpoint prior to the G2/M transition of mitosis.
Identifier: GO:0031569
Synonyms: G2 cell size control checkpoint; G2/M transition size control checkpoint; mitotic cell cycle G2/M transition size control checkpoint
Parent terms: is a negative regulation of G2/M transition of mitotic cell cycle; is a mitotic cell size control checkpoint signaling
Aspect: biological process
Evidence codes: IEA electronic annotation

Genes annotated directly (1):
- GIN4 (protein kinase): acts upstream of or within, IEA
